# Horizontal supranuclear gaze palsy

Organism: Homo sapiens
Source: Human Phenotype Ontology gene annotations

A supranuclear gaze palsy is an inability to look in a horizontal direction as a result of cerebral impairment. There is a loss of the voluntary aspect of eye movements, but, as the brainstem is still intact, all the reflex conjugate eye movements are normal.

Genes with this phenotype in their diseases (5):
- DCC (DCC netrin 1 receptor): Horizontal gaze palsy with progressive scoliosis (ORPHA:2744, very frequent); gaze palsy, familial horizontal, with progressive scoliosis, 2 (OMIM:617542, 3/4)
- EEFSEC (eukaryotic elongation factor, selenocysteine-tRNA specific): neurodevelopmental disorder with progressive spasticity and brain abnormalities (OMIM:621102, 2/7)
- GBA1 (glucosylceramidase beta 1): Gaucher disease type III (OMIM:231000)
- HOXA1 (homeobox A1): HOXA1-related syndrome (OMIM:601536)
- ROBO3 (roundabout guidance receptor 3): Horizontal gaze palsy with progressive scoliosis (ORPHA:2744, very frequent); gaze palsy, familial horizontal, with progressive scoliosis 1 (OMIM:607313)

Identifier: HP:0007817
Parent terms: is a Supranuclear gaze palsy
